Organism: Xenopus tropicalis
Source: Gene Ontology annotations
Aspect: molecular function
Evidence codes: IBA biological aspect of ancestor; IEA electronic annotation; ISS sequence or structural similarity

Genes annotated directly (3):
- mogat1: enables, IEA
- mogat2: enables, IEA; ISS
- mogat2.2: enables, IBA

GO term: 2-acylglycerol O-acyltransferase activity
Catalysis of the reaction: acyl-CoA + 2-acylglycerol = CoA + diacylglycerol.
Identifier: GO:0003846
Parent terms: is a acylglycerol O-acyltransferase activity
